GO term: phosphate-containing compound metabolic process
Species: Canis lupus familiaris
Database: Gene Ontology annotations
Description: The chemical reactions and pathways involving the phosphate group, the anion or salt of any phosphoric acid.
Identifier: GO:0006796
Synonyms: phosphate metabolism
Parent terms: is a metabolic process
Child terms with annotated genes: phosphorylation (20); dephosphorylation (50)
Aspect: biological process
Evidence codes: IBA biological aspect of ancestor; IEA electronic annotation; ISS sequence or structural similarity

Genes annotated directly (7):
- A0A8I3PFD6: involved in, IEA; IBA
- EPM2A (EPM2A glucan phosphatase, laforin): involved in, IEA
- IMPA1 (inositol monophosphatase 1): involved in, IEA
- LOC481394 (inorganic pyrophosphatase 2, mitochondrial-like): involved in, IEA; IBA
- PPA1 (inorganic pyrophosphatase 1): involved in, IEA
- PPA2 (inorganic pyrophosphatase 2): involved in, IEA; IBA
- TGFB1 (transforming growth factor beta 1): involved in, IEA; ISS

Further genes annotated to more specific terms (68):
- PLPP3 (phospholipid phosphatase 3)
- HK1 (hexokinase 1)
- SYNJ2 (synaptojanin 2)
- PTEN (phosphatase and tensin homolog)
- RBKS (ribokinase)
- MTMR6 (myotubularin related protein 6)
- INPP5A (inositol polyphosphate-5-phosphatase A)
- POMK (protein O-mannose kinase)
- TKFC (triokinase and FMN cyclase)
- GCK (glucokinase)
- LOC487974 (myotubularin-related protein 12-like)
- OCRL (OCRL inositol polyphosphate-5-phosphatase)
- MAPK14 (mitogen-activated protein kinase 14)
- PLPPR2 (phospholipid phosphatase related 2)
- HK3 (hexokinase 3)
- FIG4 (FIG4 phosphoinositide 5-phosphatase)
- PLPP4 (phospholipid phosphatase 4)
- HKDC1 (hexokinase domain containing 1)
- INPP5E (inositol polyphosphate-5-phosphatase E)
- PLPP2 (phospholipid phosphatase 2)
- INPP5D (inositol polyphosphate-5-phosphatase D)
- PLPP6 (phospholipid phosphatase 6)
- IMPA2 (inositol monophosphatase 2)
- GALK1 (galactokinase 1)
- DGKA (diacylglycerol kinase alpha)
- PLPP5 (phospholipid phosphatase 5)
- PDGFB (platelet derived growth factor subunit B)
- INPPL1 (inositol polyphosphate phosphatase like 1)
- PLPP1 (phospholipid phosphatase 1)
- PLPPR4 (phospholipid phosphatase related 4)
- MTMR1 (myotubularin related protein 1)
- INPP5J (inositol polyphosphate-5-phosphatase J)
- PIP4P1 (phosphatidylinositol-4,5-bisphosphate 4-phosphatase 1)
- PLPPR1 (phospholipid phosphatase related 1)
- MTMR12 (myotubularin related protein 12)
- DGKG (diacylglycerol kinase gamma)
- DGKQ (diacylglycerol kinase theta)
- SACM1L (SAC1 like phosphatidylinositide phosphatase)
- PLPPR5 (phospholipid phosphatase related 5)
- PIP4P2 (phosphatidylinositol-4,5-bisphosphate 4-phosphatase 2)
- DGKE (diacylglycerol kinase epsilon)
- INPP5F (inositol polyphosphate-5-phosphatase F)
- MTMR11 (myotubularin related protein 11)
- PLPPR3 (phospholipid phosphatase related 3)
- GNPTAB (N-acetylglucosamine-1-phosphate transferase subunits alpha and beta)
- MTMR4 (myotubularin related protein 4)
- PPP1CA (protein phosphatase 1 catalytic subunit alpha)
- PRKCD (protein kinase C delta)
- MTMR7 (myotubularin related protein 7)
- MTMR3 (myotubularin related protein 3)
- SGPP2 (sphingosine-1-phosphate phosphatase 2)
- MTMR9 (myotubularin related protein 9)
- SYNJ1 (synaptojanin 1)
- SGPP1 (sphingosine-1-phosphate phosphatase 1)
- PRKDC (protein kinase, DNA-activated, catalytic subunit)
- INPP5K (inositol polyphosphate-5-phosphatase K)
- INPP5B (inositol polyphosphate-5-phosphatase B)
- MTMR10 (myotubularin related protein 10)
- INPP1 (inositol polyphosphate-1-phosphatase)
- HK2 (hexokinase 2)
- BPNT2 (3'(2'), 5'-bisphosphate nucleotidase 2)
- PDGFRB (platelet derived growth factor receptor beta)
- FGGY (FGGY carbohydrate kinase domain containing)
- BPNT1 (3'(2'), 5'-bisphosphate nucleotidase 1)
- MTM1 (myotubularin 1)
- EPHX2 (epoxide hydrolase 2)
- MTMR2 (myotubularin related protein 2)
- PTPN22 (protein tyrosine phosphatase non-receptor type 22)
